Organism: Homo sapiens
Source: Harmonizome dataset COMPARTMENTS Text-mining Protein Localization Evidence Scores
Set type: cellular component
Association: protein-cellular component associations from automated text-mining of biomedical literature
Measurement: association by text-mining

Genes (44):
- COL11A1 (collagen type XI alpha 1 chain)
- ITGA11 (integrin subunit alpha 11)
- HABP2 (hyaluronan binding protein 2)
- POSTN (periostin)
- HAPLN1 (hyaluronan and proteoglycan link protein 1)
- CRYM (crystallin mu)
- DPT (dermatopontin)
- GSPT1 (G1 to S phase transition 1)
- CHAD (chondroadherin)
- COMP (cartilage oligomeric matrix protein)
- SOX4 (SRY-box transcription factor 4)
- ACAN (aggrecan)
- SOX9 (SRY-box transcription factor 9)
- COL11A2 (collagen type XI alpha 2 chain)
- COL5A1 (collagen type V alpha 1 chain)
- COL11A2P1 (collagen type XI alpha 2 pseudogene 1)
- MATN3 (matrilin 3)
- HLA-DRB4 (major histocompatibility complex, class II, DR beta 4)
- FBLN1 (fibulin 1)
- WNT11 (Wnt family member 11)
- PCDH11Y (protocadherin 11 Y-linked)
- PCDH11X (protocadherin 11 X-linked)
- NFYA (nuclear transcription factor Y subunit alpha)
- DDR1 (discoidin domain receptor tyrosine kinase 1)
- SFTPD (surfactant protein D)
- CDH11 (cadherin 11)
- CP (ceruloplasmin)
- BMP1 (bone morphogenetic protein 1)
- IHH (Indian hedgehog signaling molecule)
- FMOD (fibromodulin)
- FGFR3 (fibroblast growth factor receptor 3)
- CDC7 (cell division cycle 7)
- HNRNPA2B1 (heterogeneous nuclear ribonucleoprotein A2/B1)
- MGP (matrix Gla protein)
- CDC25C (cell division cycle 25C)
- FGF7 (fibroblast growth factor 7)
- ETS1 (ETS proto-oncogene 1, transcription factor)
- COL18A1 (collagen type XVIII alpha 1 chain)
- THBS1 (thrombospondin 1)
- PTGS1 (prostaglandin-endoperoxide synthase 1)
- KDR (kinase insert domain receptor)
- CD9 (CD9 molecule)
- COL1A1 (collagen type I alpha 1 chain)
- PTHLH (parathyroid hormone like hormone)

Gene list: collagen type xi trimer
A collagen heterotrimer containing type XI alpha chains in alpha1(XI)alpha2(XI)alpha3(XI) trimers; type XI collagen triple helices associate to form fibrils. (Gene Ontology, GO_0005592)
